GO term: polyamine metabolic process
Species: Canis lupus familiaris
Database: Gene Ontology annotations
Description: The chemical reactions and pathways involving polyamines, any organic compound containing two or more amino groups.
Identifier: GO:0006595
Synonyms: polyamine metabolism
Parent terms: is a biogenic amine metabolic process
Child terms with annotated genes: polyamine biosynthetic process (10); polyamine catabolic process (3); spermine metabolic process (7); spermidine metabolic process (4); putrescine metabolic process (3)
Aspect: biological process
Evidence codes: IEA electronic annotation

Genes annotated directly: involved in, IEA (4):
ODC1, SAT1, SMS, SRM

Further genes annotated to more specific terms (9):
A0A8I3QGQ6, PAOX, AMD1, SMOX, A0A8I3RX35, DHPS, A0A8I3S269, AZIN1, AZIN2
